PLK2 and PLK4 events
Mus musculus, NCI-Nature Pathway Interaction Database, Enrichment Map gene sets

Note: members projected from human orthologs

Genes (2):
- Plk2 (polo like kinase 2)
- Plk4 (polo like kinase 4)
